# single-stranded DNA binding

Organism: Caenorhabditis elegans
Source: Gene Ontology annotations
Aspect: molecular function
Evidence codes: IBA biological aspect of ancestor; IDA direct assay; IEA electronic annotation; ISS sequence or structural similarity; NAS non-traceable author statement

Binding to single-stranded DNA.

Genes annotated directly (10):
- brc-2 (DNA repair protein brc-2): enables, IDA PMID:15798199; IDA PMID:16843491
- crn-4 (3'-5' exonuclease crn-4): enables, IDA PMID:18981218
- dvc-1 (DNA-dependent metalloprotease dvc-1): enables, IEA
- let-611 (DNA-directed RNA polymerase III subunit RPC3): enables, IEA
- lin-14 (Protein lin-14): enables, IDA PMID:16314527
- mcm-4 (DNA replication licensing factor mcm-4): contributes to, ISS | enables, IBA
- mcm-6 (DNA replication licensing factor mcm-6): contributes to, ISS | enables, IBA
- mrt-1 (5' exonuclease Apollo): enables, IDA PMID:19779462
- rpa-1 (putative replication factor A 73 kDa subunit): enables, ISS
- ubc-1 (Ubiquitin-conjugating enzyme E2 1): contributes to, ISS PMID:7546294

Genes annotated directly: enables, IBA (17):
evl-18, mcm-2, smc-6, ercc-1, xpf-1, mcm-7, rpa-2, rpa-4, tdpo-1, mcm-5, rfs-1, D1007.8, C23H4.6, smc-5, mcm-3, lonp-1, tdpt-1

Genes annotated directly: enables, IEA; IBA (4):
mtss-1 twnk-1 mcm-10 rad-51

Complexes and other annotated entities (1):
- MCM complex: enables, NAS PMID:21146520

Further genes annotated to more specific terms (7):
- pot-1 (Protection of telomeres homolog 1)
- pot-2 (Protection of telomeres homolog 2)
- pot-3 (Protection of telomeres protein 1 ssDNA-binding domain-containing protein)
- R03H10.6 (Replication protein A OB domain-containing protein)
- R03H10.7 (Replication protein A OB domain-containing protein)
- rad-50 (DNA repair protein rad-50;Zinc-hook domain-containing protein)
- smrc-1 (SWI/SNF-related matrix-associated actin-dependent regulator of chromatin subfamily A-like protein 1 homolog)

Identifier: GO:0003697
Synonyms: ssDNA binding
Parent terms: is a DNA binding
Child terms with annotated genes: sequence-specific single stranded DNA binding (8); DNA/DNA annealing activity (1)
